microRNA set: Nr2c1
Species: Mus musculus
Database: miEAA, miRTarBase mature

microRNAs (9):
- mmu-miR-30e-5p
- mmu-miR-362-5p
- mmu-miR-466l-3p
- mmu-miR-3968
- mmu-miR-9-5p
- mmu-miR-694
- mmu-miR-3095-3p
- mmu-miR-129-5p
- mmu-miR-664-3p
